Organism: Gallus gallus
Source: Gene Ontology annotations
Aspect: biological process
Evidence codes: IBA biological aspect of ancestor; IEA electronic annotation

Genes annotated directly (3):
- WDR44 (WD repeat domain 44): involved in, IBA; IEA
- IQCB1 (IQ motif containing B1): involved in, IEA
- KIAA0753 (KIAA0753): involved in, IEA

GO term: cytosolic ciliogenesis
The process in which an axoneme is exposed entirely or partially to the cytoplasm or by which the cytoplasmic portion is assembled or extended. Cytosolic ciliogenesis can occur following compartmentalized ciliogenesis, in which the cilium is formed within a compartment separated from the cytoplasm.
Identifier: GO:0061824
Parent terms: is a cilium assembly
